Organism: Caenorhabditis elegans
Source: WormEnrichr library Coexpression Predicted GO Molecular Function 2018
Set type: genes predicted for the term from their co-expression with genes already linked to it

Genes (199):
aat-6, abce-1, abhd-3.2, AC3.5, acaa-2, acl-7, aco-2, acox-1.2, acox-1.4, adk-1, ads-1, aldo-1, alh-1, alh-12, alh-3, alh-6, amt-4, anmt-2, apy-1, aqp-1, aqp-8, asb-2, asg-2, asp-2, atad-3,
bca-2, bcat-1, best-14, C14H10.3, C18B2.5, C45E5.1, C46G7.1, cept-1, coq-8, cpr-4, cpr-5, cpr-8, cps-6, cpz-2, cri-3, csq-1, ctsa-2, ctsa-3.1, ctsa-4.1, cyc-2.1, cyn-1, daf-22, daf-31, daf-9, dhcr-24,
dhod-1, dhs-3, dnpp-1, dpm-1, dpyd-1, ears-1, ech-5, ech-7, eelo-2, eif-2alpha, eif-3.C, eif-3.D, eif-3.E, eif-3.G, eif-3.H, elo-1, elo-2, elo-3, elo-5, elo-6, eppl-1, erfa-1, etfa-1, exc-15, F09E5.3,
F32H5.1, F35C8.5, F56F10.1, fard-1, fars-1, fars-3, fce-1, gba-1, gcst-1, ges-1, gfm-1, gldc-1, glt-1, gly-5, gly-8, got-1.2, gsnl-1, gst-36, gsto-1, gsy-1, gta-1, haao-1, haf-4, haf-6, haf-9,
hpd-1, hpo-29, hrg-7, iars-1, iars-2, inx-15, inx-16, ipgm-1, ivd-1, K02F3.2, K12H4.7, kat-1, kdin-1, lev-11, ltah-1.2, M04B2.4, map-2, mct-3, mct-4, mdh-1, men-1, mpc-1, mppa-1, mppb-1, mrp-3,
mrpl-11, mrpl-39, mtss-1, nas-37, nduf-7, nduf-9, ndus-8, nhx-2, nhx-8, nsun-1, nsun-2, nuo-5, oatr-1, ola-1, pas-7, pcp-1, pcp-2, pcp-3, pcp-4, pept-1, pgp-3, pmt-2, pph-5, prdh-1, R07E3.1,
rack-1, rhr-1, rpl-13, rpl-35, rplp-0, rps-14, rps-27A, rps-3, rps-5, rps-9, sdha-1, sec-23, set-27, slc-36.2, smd-1, spg-7, spl-1, srf-3, T10F2.2, T16G12.1, T22D1.3, tba-4, tdo-2, timm-23, tnt-2,
tpi-1, tufm-1, tufm-2, ugt-12, ugt-16, ugt-17, ugt-21, ugt-48, ugt-65, umps-1, vha-11, vha-16, vha-4, vha-5, vha-6, wah-1, wars-1, Y16B4A.2, Y32F6A.4, Y47G6A.19, Y7A5A.1, ZC434.9, zip-3, zipt-13

Gene list: NADH dehydrogenase activity (GO:0003954)
